Organism: Mus musculus
Source: Enrichr library Azimuth 2023
Set type: marker genes of a cell type
Resource: https://azimuth.hubmapconsortium.org/

Genes (9):
Crhr2, Crybg1, Galntl6, Grin3a, Grm8, Nxph1, Rgs6, St6galnac5, Tmem132b

Gene list: Mouse Motor Cortex-cluster-Sst+ Crhr2+ GABAergic Neuron 2
